# Germ cell and embryonal cancer

Organism: Homo sapiens
Source: miEAA, MNDR precursor

microRNAs (526):
hsa-let-7a-1, hsa-let-7a-2, hsa-let-7a-3, hsa-let-7b, hsa-let-7c, hsa-let-7d, hsa-let-7e, hsa-let-7f-1, hsa-let-7f-2, hsa-let-7g, hsa-let-7i, hsa-mir-1-1, hsa-mir-1-2, hsa-mir-100, hsa-mir-101-1, hsa-mir-101-2, hsa-mir-103a-1, hsa-mir-103a-2, hsa-mir-103b-1, hsa-mir-103b-2, hsa-mir-105-1, hsa-mir-105-2, hsa-mir-106a, hsa-mir-106b, hsa-mir-107,
hsa-mir-10a, hsa-mir-10b, hsa-mir-1179, hsa-mir-1181, hsa-mir-1183, hsa-mir-1202, hsa-mir-1207, hsa-mir-122, hsa-mir-1224, hsa-mir-1227, hsa-mir-1228, hsa-mir-1229, hsa-mir-1231, hsa-mir-1233-1, hsa-mir-1233-2, hsa-mir-1234, hsa-mir-124-1, hsa-mir-124-2, hsa-mir-124-3, hsa-mir-1245a, hsa-mir-1245b, hsa-mir-1246, hsa-mir-1249, hsa-mir-1256, hsa-mir-1258,
hsa-mir-125a, hsa-mir-125b-1, hsa-mir-125b-2, hsa-mir-126, hsa-mir-1260a, hsa-mir-1266, hsa-mir-127, hsa-mir-1271, hsa-mir-1273c, hsa-mir-1275, hsa-mir-128-1, hsa-mir-128-2, hsa-mir-1285-1, hsa-mir-1285-2, hsa-mir-1286, hsa-mir-129-1, hsa-mir-129-2, hsa-mir-1290, hsa-mir-1293, hsa-mir-1296, hsa-mir-1297, hsa-mir-1299, hsa-mir-1301, hsa-mir-1302-1, hsa-mir-1302-2,
hsa-mir-1302-3, hsa-mir-1302-4, hsa-mir-1302-5, hsa-mir-1302-6, hsa-mir-1302-7, hsa-mir-1302-8, hsa-mir-1303, hsa-mir-1305, hsa-mir-130a, hsa-mir-130b, hsa-mir-132, hsa-mir-1322, hsa-mir-1323, hsa-mir-133a-1, hsa-mir-133a-2, hsa-mir-133b, hsa-mir-134, hsa-mir-135a-1, hsa-mir-135a-2, hsa-mir-135b, hsa-mir-136, hsa-mir-138-1, hsa-mir-138-2, hsa-mir-139, hsa-mir-140,
hsa-mir-141, hsa-mir-142, hsa-mir-143, hsa-mir-144, hsa-mir-145, hsa-mir-1469, hsa-mir-146a, hsa-mir-146b, hsa-mir-1471, hsa-mir-147a, hsa-mir-147b, hsa-mir-148a, hsa-mir-148b, hsa-mir-149, hsa-mir-150, hsa-mir-151a, hsa-mir-151b, hsa-mir-152, hsa-mir-153-1, hsa-mir-153-2, hsa-mir-154, hsa-mir-155, hsa-mir-15a, hsa-mir-15b, hsa-mir-16-1,
hsa-mir-16-2, hsa-mir-17, hsa-mir-181a-1, hsa-mir-181a-2, hsa-mir-181b-1, hsa-mir-181b-2, hsa-mir-181c, hsa-mir-181d, hsa-mir-182, hsa-mir-1827, hsa-mir-183, hsa-mir-185, hsa-mir-186, hsa-mir-187, hsa-mir-188, hsa-mir-18a, hsa-mir-18b, hsa-mir-1909, hsa-mir-190a, hsa-mir-190b, hsa-mir-191, hsa-mir-1915, hsa-mir-192, hsa-mir-193a, hsa-mir-193b,
hsa-mir-194-1, hsa-mir-194-2, hsa-mir-195, hsa-mir-196a-1, hsa-mir-196a-2, hsa-mir-196b, hsa-mir-197, hsa-mir-198, hsa-mir-199a-1, hsa-mir-199a-2, hsa-mir-199b, hsa-mir-19a, hsa-mir-19b-1, hsa-mir-19b-2, hsa-mir-200a, hsa-mir-200b, hsa-mir-200c, hsa-mir-202, hsa-mir-204, hsa-mir-205, hsa-mir-208a, hsa-mir-208b, hsa-mir-20a, hsa-mir-20b, hsa-mir-21,
hsa-mir-210, hsa-mir-211, hsa-mir-2110, hsa-mir-212, hsa-mir-214, hsa-mir-215, hsa-mir-216a, hsa-mir-216b, hsa-mir-217, hsa-mir-218-1, hsa-mir-218-2, hsa-mir-22, hsa-mir-221, hsa-mir-222, hsa-mir-223, hsa-mir-224, hsa-mir-2355, hsa-mir-23a, hsa-mir-23b, hsa-mir-24-1, hsa-mir-24-2, hsa-mir-25, hsa-mir-26a-1, hsa-mir-26a-2, hsa-mir-26b,
hsa-mir-27a, hsa-mir-27b, hsa-mir-28, hsa-mir-2861, hsa-mir-296, hsa-mir-297, hsa-mir-298, hsa-mir-299, hsa-mir-29a, hsa-mir-29b-1, hsa-mir-29b-2, hsa-mir-29c, hsa-mir-300, hsa-mir-301a, hsa-mir-301b, hsa-mir-302a, hsa-mir-302b, hsa-mir-302c, hsa-mir-302d, hsa-mir-302e, hsa-mir-302f, hsa-mir-30a, hsa-mir-30b, hsa-mir-30c-1, hsa-mir-30c-2,
hsa-mir-30d, hsa-mir-30e, hsa-mir-31, hsa-mir-3130-1, hsa-mir-3130-2, hsa-mir-3148, hsa-mir-3151, hsa-mir-3163, hsa-mir-3179-1, hsa-mir-3179-2, hsa-mir-3179-3, hsa-mir-3186, hsa-mir-3196, hsa-mir-32, hsa-mir-320a, hsa-mir-320b-1, hsa-mir-320b-2, hsa-mir-320c-1, hsa-mir-320c-2, hsa-mir-320d-1, hsa-mir-320d-2, hsa-mir-320e, hsa-mir-323a, hsa-mir-323b, hsa-mir-324,
hsa-mir-325, hsa-mir-326, hsa-mir-328, hsa-mir-329-1, hsa-mir-329-2, hsa-mir-330, hsa-mir-331, hsa-mir-335, hsa-mir-337, hsa-mir-338, hsa-mir-339, hsa-mir-33a, hsa-mir-33b, hsa-mir-340, hsa-mir-342, hsa-mir-345, hsa-mir-346, hsa-mir-34a, hsa-mir-34b, hsa-mir-34c, hsa-mir-361, hsa-mir-362, hsa-mir-363, hsa-mir-365a, hsa-mir-365b,
hsa-mir-367, hsa-mir-369, hsa-mir-370, hsa-mir-371a, hsa-mir-372, hsa-mir-373, hsa-mir-374a, hsa-mir-374b, hsa-mir-375, hsa-mir-376a-1, hsa-mir-376a-2, hsa-mir-376b, hsa-mir-376c, hsa-mir-377, hsa-mir-378a, hsa-mir-378b, hsa-mir-378c, hsa-mir-378d-1, hsa-mir-378d-2, hsa-mir-378e, hsa-mir-378f, hsa-mir-378g, hsa-mir-378h, hsa-mir-378i, hsa-mir-379,
hsa-mir-381, hsa-mir-382, hsa-mir-383, hsa-mir-384, hsa-mir-3940, hsa-mir-409, hsa-mir-410, hsa-mir-411, hsa-mir-421, hsa-mir-422a, hsa-mir-423, hsa-mir-424, hsa-mir-425, hsa-mir-4257, hsa-mir-429, hsa-mir-4306, hsa-mir-431, hsa-mir-432, hsa-mir-433, hsa-mir-448, hsa-mir-449a, hsa-mir-449b, hsa-mir-449c, hsa-mir-450a-1, hsa-mir-450a-2,
hsa-mir-450b, hsa-mir-451a, hsa-mir-451b, hsa-mir-452, hsa-mir-454, hsa-mir-455, hsa-mir-483, hsa-mir-484, hsa-mir-485, hsa-mir-487a, hsa-mir-487b, hsa-mir-488, hsa-mir-489, hsa-mir-490, hsa-mir-491, hsa-mir-492, hsa-mir-493, hsa-mir-494, hsa-mir-495, hsa-mir-497, hsa-mir-498, hsa-mir-499a, hsa-mir-499b, hsa-mir-500a, hsa-mir-500b,
hsa-mir-501, hsa-mir-502, hsa-mir-503, hsa-mir-504, hsa-mir-505, hsa-mir-506, hsa-mir-507, hsa-mir-508, hsa-mir-509-1, hsa-mir-509-2, hsa-mir-509-3, hsa-mir-510, hsa-mir-512-1, hsa-mir-512-2, hsa-mir-513a-1, hsa-mir-513a-2, hsa-mir-513b, hsa-mir-513c, hsa-mir-514a-1, hsa-mir-514a-2, hsa-mir-514a-3, hsa-mir-515-1, hsa-mir-515-2, hsa-mir-516a-1, hsa-mir-516a-2,
hsa-mir-516b-1, hsa-mir-516b-2, hsa-mir-517a, hsa-mir-517c, hsa-mir-518a-1, hsa-mir-518a-2, hsa-mir-518b, hsa-mir-518c, hsa-mir-518e, hsa-mir-518f, hsa-mir-519a-1, hsa-mir-519a-2, hsa-mir-519b, hsa-mir-519c, hsa-mir-519d, hsa-mir-519e, hsa-mir-520a, hsa-mir-520b, hsa-mir-520c, hsa-mir-520d, hsa-mir-520e, hsa-mir-520f, hsa-mir-520g, hsa-mir-520h, hsa-mir-521-1,
hsa-mir-521-2, hsa-mir-522, hsa-mir-523, hsa-mir-524, hsa-mir-525, hsa-mir-526a-1, hsa-mir-526a-2, hsa-mir-526b, hsa-mir-527, hsa-mir-532, hsa-mir-539, hsa-mir-542, hsa-mir-544a, hsa-mir-544b, hsa-mir-548a-1, hsa-mir-548a-2, hsa-mir-548a-3, hsa-mir-548b, hsa-mir-548c, hsa-mir-548d-1, hsa-mir-548d-2, hsa-mir-550a-1, hsa-mir-550a-2, hsa-mir-550a-3, hsa-mir-550b-1,
hsa-mir-550b-2, hsa-mir-551a, hsa-mir-552, hsa-mir-557, hsa-mir-561, hsa-mir-564, hsa-mir-567, hsa-mir-569, hsa-mir-570, hsa-mir-571, hsa-mir-572, hsa-mir-574, hsa-mir-575, hsa-mir-577, hsa-mir-583, hsa-mir-584, hsa-mir-590, hsa-mir-591, hsa-mir-592, hsa-mir-593, hsa-mir-595, hsa-mir-596, hsa-mir-598, hsa-mir-599, hsa-mir-601,
hsa-mir-602, hsa-mir-603, hsa-mir-605, hsa-mir-608, hsa-mir-610, hsa-mir-612, hsa-mir-614, hsa-mir-615, hsa-mir-616, hsa-mir-617, hsa-mir-621, hsa-mir-622, hsa-mir-624, hsa-mir-625, hsa-mir-628, hsa-mir-629, hsa-mir-630, hsa-mir-632, hsa-mir-633, hsa-mir-636, hsa-mir-637, hsa-mir-638, hsa-mir-640, hsa-mir-642a, hsa-mir-642b,
hsa-mir-646, hsa-mir-647, hsa-mir-648, hsa-mir-650, hsa-mir-652, hsa-mir-655, hsa-mir-657, hsa-mir-658, hsa-mir-659, hsa-mir-660, hsa-mir-661, hsa-mir-663a, hsa-mir-663b, hsa-mir-668, hsa-mir-671, hsa-mir-675, hsa-mir-7-1, hsa-mir-7-2, hsa-mir-7-3, hsa-mir-708, hsa-mir-711, hsa-mir-718, hsa-mir-744, hsa-mir-758, hsa-mir-760,
hsa-mir-765, hsa-mir-766, hsa-mir-767, hsa-mir-873, hsa-mir-874, hsa-mir-885, hsa-mir-9-1, hsa-mir-9-2, hsa-mir-9-3, hsa-mir-922, hsa-mir-92a-1, hsa-mir-92a-2, hsa-mir-92b, hsa-mir-93, hsa-mir-933, hsa-mir-938, hsa-mir-941-1, hsa-mir-941-3, hsa-mir-941-4, hsa-mir-942, hsa-mir-944, hsa-mir-95, hsa-mir-96, hsa-mir-98, hsa-mir-99a,
hsa-mir-99b
